Transcription factor: REXO4 (RNA exonuclease 4)
Species: Homo sapiens
Database: ChEA3 tissue library, hematopoietic
Content: genes co-expressed with the factor in samples of this tissue

Co-expressed genes (300):
RPSAP70 LLFOS-48D6.2 GPAT2 EFNB3 RP11-443I9.1 C4orf51 MSX2P1 TRBV20-1 RP11-66N5.2 HNRNPA1P16 RP11-344H11.5 RNF26 ARHGAP11A STOML3 FBL OR2W6P CTD-2651B20.2 HSPB1P2 TPRN GPR162 SAFB JAGN1 CHCHD10 AC008746.10 HNRNPH1P1
EEF2KMT AC004006.2 RP11-152F13.13 RP11-452D12.1 KHSRP TRIM28 UCP1 SDHCP2 NCAPG RPS2 RPL36AP35 SHB RP11-402G3.6 TTLL12 RP11-876F14.2 AC254560.1 TMEM256P1 RP11-141P6.1 EIF5A TAAR8 NOMO2 MTARC1 RPS4XP9 RP11-346J10.2 PCNAP1
TRIM74 VARS1 NELFB PRPF19 ASB17 CTC-312O10.2 FDXR BOP1 LMNB2 RALY MCAT RPL23AP23 PSMD3 MRPL12 ZBTB12 ACTBP12 CHERP ATAD3A SMARCB1 DUSP12P1 TRDV1 RAC3 MAZ AC027682.1 CNTNAP3P5
TRAF7 CCDC106 ZNF598 EIF4G1 SCRIB CSPG4P10 AGTPBP1 U2AF2 TRDJ1 PTBP1 CTD-2302E22.1 AC069154.4 RP11-510I6.2 ZNF768 MSS51 RP11-77G22.2 HSPE1P6 ACVR2B SIGMAR1 WDR5 LMNB1 HMGA1 HIC2 NPM3 USP5
SENP3 CDT1 CYP27B1 AC079741.2 CYP4A44P CLUH FBXL19 PACSIN3 ZFP57 DHRS11 ZNF34 PES1 NACC1 AC254788.1 SSBP4 YWHAG TNPO2 HNRNPUL2 CHAF1A ENDOG PRR12 LHX2 RPL28 DHFR RIBC2
MAML1 KB-67B5.12 MTA1 RP11-192C21.1 PTDSS2 RANP1 SDF4 LSM4 GANAB TMEM250 PRRC2A FASN MB21D2 PPP6R1 LRRC59 CCDC126 RPA4 SSRP1 TOMM40 TEX29 RP11-51E20.1 RPS10 P4HTM RRS1 TMEM102
TELO2 AL022578.1 UBTF RPS15AP40 PCYT2 STIP1 MYC GRPR SMG5 PRELID1 ZNRF2P2 SF3A2 RPS8 EIF4H AP1S1 H2AX APH1A FAM174C HSP90B3P RP11-144O23.8 SEC61A1 ARHGDIA METTL9 DCTN1 PHF19
LRFN4 IPO4 SREBF2 RAVER1 SCAF1 SNRPA LSS CBR3 CDCA7 MTA2 LRP5 RPL19 EEF2 ISOC2 SPRYD7 SRRT GADD45GIP1 C1QBP RPL27A MRPS34 NCLN ALYREF DAZAP1 ILF3 CCDC85B
UBE2M HNRNPAB HNRNPM FKBP4 HNRNPUL2-BSCL2 DNMT1 PDCD2 SLC25A10 DDX54 KRABD3 SLC52A2 YBX1P10 HDAC11 GNB1 UBA2 NOP14 NME2 SAE1 EIF4A1 DHCR24 YBX1 RPL22 CALM3 RBM42 SERBP1
KHDRBS1 NOP9 CCAR2 SNX3 NOC2L SLC38A5 RPL13 PFDN6 NUCLEOLIN PSME3 DNLZ CHTF8 RP1-276J11.2 CTU1 GCN1 RPL10A RPL11 TRADD ZNF777 SURF4 MFHAS1 MTCO1P24 RBM15B HAUS8P1 NDUFA5P6
TUBB POM121 RP11-2G17.1 MACROD1 RP11-512N21.1 DUT CALR ZNF691 FARSA POLDIP2 RP11-11L12.2 RECQL4 HNRNPUL1 ACTN4 VSX2 CCT7 EOMES SLC29A1 SLC4A2 CEP131 SUMO1P3 ESRRA NHLRC2 ERF CHST13
ZNF358 TYMS PRPS1 RPS16 ELK1 CNOT3 TSEN54 ASPNAT RPL8 NEUROD4 DPP3 UBE2S RPSAP10 EIF3B ELAVL1 MYBBP1A ATXN2L LYL1 STUB1 HDGF PCNX3 EIF3C SND1 RPL6 RANBP1
